Relations of Homo sapiens LAT2 in curated interaction databases, through Pathway Commons

LAT2 interacts with ATG16L1 (BioGRID) [PMID 37689310]; BLNK (HPRD) [PMID 12514734]; CBL (HPRD) [PMID 12486104]; DCPS (BioGRID) [PMID 29478914]; GAB1 (HPRD) [PMID 12486104]; GRB2 (BioGRID/HPRD) [PMID 12486104, 12514734, 19879355]; PLCG1 (BioGRID/HPRD) [PMID 12514734]; PLCG2 (BioGRID/HPRD) [PMID 12514734]; RIGI (BioGRID) [PMID 32513696]; SOS1 (HPRD) [PMID 12486104]; TOP3B (BioGRID) [PMID 35748872]; UBQLN4 (IntAct/BioGRID/HPRD) [PMID 16713569].